Phenotype: megacephaly
Species: Mus musculus
Database: Mouse Genome Informatics, Mammalian Phenotype annotations of single-gene genotypes
Description: an abnormally large size of the head
Identifier: MP:0000434
Synonyms: big head; enlarged head; increased head size; large head; macrocephaly
Parent terms: is a abnormal head size

Genes whose perturbation gives this phenotype (25):
- Dnaaf5 (dynein, axonemal assembly factor 5): Dnaaf5<em1Slb>/Dnaaf5<em1Slb> PMID:37104040; Dnaaf5<em1Slb>/Dnaaf5<em2Slb> PMID:37104040
- Kcnq2 (potassium voltage-gated channel, subfamily Q, member 2): Kcnq2<tm1.1Lvi>/Kcnq2<+> PMID:32239694
- Fgfr3 (fibroblast growth factor receptor 3): Fgfr3<tm1Cxd>/Fgfr3<tm1Cxd> PMID:9887329; Fgfr3<tm3.1Cxd>/Fgfr3<tm3.1Cxd> PMID:10587515; Fgfr3<tm3.1Cxd>/Fgfr3<+> PMID:10587515; 1 more
- Nell1 (NEL-like 1): Nell1<l7R6-6R>/Nell1<l7R6-6R> PMID:16537572
- Nfix (nuclear factor I/X): Nfix<tm1Aes>/Nfix<tm1Aes> PMID:17353270
- Socs7 (suppressor of cytokine signaling 7): Socs7<tm1Wsa>/Socs7<tm1Wsa> PMID:15494444
- Hsd17b2 (hydroxysteroid (17-beta) dehydrogenase 2): Hsd17b2<tm1Mpo>/Hsd17b2<tm1Mpo> PMID:18048640
- Adgra2 (adhesion G protein-coupled receptor A2): Adgra2<tm1.1Vlcg>/Adgra2<tm1.1Vlcg> PMID:21282641
- Drc2 (dynein regulatory complex subunit 2): Ccdc65<em11Gpt>/Ccdc65<em11Gpt> PMID:35844805
- Trim71 (tripartite motif-containing 71): Trim71<em1Ktka>/Trim71<+> PMID:35379995
- Aspa (aspartoacylase): Aspa<tm1Mata>/Aspa<tm1Mata> PMID:10894262
- Nf1 (neurofibromin 1): Nf1<tm1Fcr>/Nf1<tm1Fcr> PMID:7926784
- Taok1 (TAO kinase 1): Taok1<em1Bcgen>/Taok1<+> PMID:37656623
- Rsph9 (radial spoke head 9 homolog (Chlamydomonas)): Rsph9<em1Jwji>/Rsph9<em1Jwji> PMID:32709945
- Smarca1 (SNF2 related chromatin remodeling ATPase 1): Smarca1<tm1.1Pick>/Y PMID:22516202
- Lama5 (laminin, alpha 5): Lama5<tm1Jhm>/Lama5<tm1Jhm> PMID:9852162
- Slc6a4 (solute carrier family 6 (neurotransmitter transporter, serotonin), member 4): Slc6a4<tm1Kpl>/Slc6a4<+> PMID:19208814
- Kptn (kaptin): Kptn<tm1a(EUCOMM)Wtsi>/Kptn<tm1a(EUCOMM)Wtsi> PMID:37437211
- Chd8 (chromodomain helicase DNA binding protein 8): Chd8<tm2.1Kei>/Chd8<+> PMID:27602517; Chd8<tm1Kei>/Chd8<+> PMID:27602517
- Magee2 (MAGE family member E2): Magee2<em1(IMPC)Wtsi>/Y PMID:34464968
- Hydin (HYDIN, axonemal central pair apparatus protein): Hydin<hy3-Tg(Bdnf)459Ove>/Hydin<hy3-Tg(Bdnf)459Ove> PMID:12461648
- Csk (c-src tyrosine kinase): Csk<tm1Sor>/Csk<tm1Sor> PMID:7685657
- Pten (phosphatase and tensin homolog): Pten<tm1Rps>/Pten<+> PMID:19208814; Pten<tm1Engc>/Pten<tm1Engc> PMID:23475934; Pten<tm1Engc>/Pten<+> PMID:21343951
- Spag6l (sperm associated antigen 6-like): Spag6l<tm1Jfs>/Spag6l<tm1Jfs> PMID:12167721
- Tmco1 (transmembrane and coiled-coil domains 1): Tmco1<em1Smoc>/Tmco1<em1Smoc> PMID:27212239
